microRNA set: regulation of actin phosphorylation (GO:0043538)
Species: Mus musculus
Database: miEAA, GO Annotations indirect mature

microRNAs (2):
mmu-miR-30a-5p, mmu-miR-30c-5p
